Set: CTCF_K562_hg19_3 (part 2 of 2)
Species: Homo sapiens
Database: Harmonizome dataset ENCODE Transcription Factor Binding Site Profiles
Set type: transcription factor binding site profile
Association: gene-transcription factor binding site profile associations by binding of transcription factor near transcription start site of gene in cell line
Measurement: transcription factor DNA-binding by ChIP-seq

Genes, continued:
MIR184, MIR18A, MIR1908, MIR191, MIR1915, MIR1915HG, MIR193A, MIR19A, MIR200C, MIR202, MIR20A, MIR22, MIR24-1, MIR26A1, MIR2861, MIR29A, MIR3074, MIR3124, MIR3128, MIR3130-1, MIR3130-2, MIR3131, MIR3155A, MIR3155B, MIR3158-1,
MIR3158-2, MIR3185, MIR3189, MIR3196, MIR320B1, MIR33B, MIR3609, MIR3613, MIR3614, MIR3615, MIR3618, MIR3648-1, MIR3651, MIR3654, MIR365A, MIR3663, MIR3675, MIR3678, MIR3684, MIR3687-1, MIR375, MIR3907, MIR3913-1, MIR3913-2, MIR3925,
MIR3939, MIR3940, MIR3960, MIR425, MIR4252, MIR4253, MIR4291, MIR4322, MIR4323, MIR4420, MIR4443, MIR4461, MIR4485, MIR4488, MIR449A, MIR449B, MIR449C, MIR4505, MIR4513, MIR4514, MIR4519, MIR4531, MIR4536-1, MIR4638, MIR4647,
MIR4648, MIR4649, MIR4652, MIR4658, MIR4664, MIR4666A, MIR4672, MIR4678, MIR4683, MIR4687, MIR4690, MIR4695, MIR4709, MIR4724, MIR4738, MIR4739, MIR4740, MIR4743, MIR4757, MIR4761, MIR4781, MIR4782, MIR4784, MIR484, MIR548W,
MIR567, MIR589, MIR601, MIR614, MIR615, MIR638, MIR646HG, MIR663A, MIR675, MIR7-3, MIR7-3HG, MIR708, MIR759, MIR760, MIR762, MIR769, MIR770, MIR9-1, MIR92B, MIR937, MIRLET7I, MIS18BP1, MISO1, MITD1, MIX23,
MLEC, MLF2, MLH1, MLLT1, MLLT10P1, MLLT11, MMAA, MMP11, MMP17, MND1, MOB1B, MOB3A, MOB3B, MOGS, MON1A, MORC1, MORC2-AS1, MORF4L1, MORF4L2, MORN3, MORN5, MOV10, MPC1, MPG, MPLKIP,
MPV17, MPV17L2, MRAS, MREG, MRGPRF, MRGPRG, MRGPRG-AS1, MRGPRX4, MRM1, MRNIP, MROH1, MROH8, MRPL11, MRPL12, MRPL16, MRPL17, MRPL23, MRPL30, MRPL34, MRPL38, MRPL39, MRPL4, MRPL40, MRPL41, MRPL42,
MRPL54, MRPL58, MRPS12, MRPS16, MRPS2, MRPS30, MRPS33, MRPS34, MS4A15, MS4A6E, MS4A8, MSL3, MSRB1, MST1, MST1P2, MT1IP, MTDH, MTERF1, MTF1, MTF2, MTFP1, MTFR1, MTFR1L, MTHFD1L, MTHFD2,
MTHFS, MTIF2, MTMR3, MTMR4, MTMR6, MTMR9, MTO1, MTOR, MTRES1, MTRNR2L10, MTRNR2L2, MTRNR2L6, MTRNR2L8, MTX1, MUC1, MUC5B, MUCL1, MUCL3, MUS81, MXD1, MXI1, MYC, MYCL, MYCN, MYCNOS,
MYEOV, MYH16, MYH7B, MYL12A, MYL6, MYL6B, MYL9, MYLIP, MYLK4, MYO15B, MYO18A, MYO19, MYO1D, MYO1F, MYO1H, MYO5A, MYO7A, MYOF, MYOG, MYOM3, MYRF, MYSM1, MZT2A, MZT2B, N4BP2,
N4BP2L2, N4BP3, NAA20, NAA38, NAA50, NAA80, NABP2, NADK, NADK2, NAE1, NALF1, NANOS2, NANS, NAPA, NAPB, NBN, NBPF10, NBPF15, NBPF7P, NBPF9, NBR1, NBR2, NCAM2, NCAPG2, NCBP2,
NCBP3, NCEH1, NCKAP1, NCKIPSD, NCOA2, NCOA4, NCOA5, NCOR1, NCR2, NDC1, NDE1, NDUFA10, NDUFA6, NDUFA7, NDUFA8, NDUFAB1, NDUFAF3, NDUFAF4, NDUFAF6, NDUFB10, NDUFB11, NDUFB3, NDUFB6, NDUFB7, NDUFB9,
NDUFV1, NEAT1, NECAB2, NECAP2, NECTIN1, NECTIN2, NEDD4, NEDD4L, NEFH, NEK1, NEK5, NEK7, NEK8, NEMF, NES, NETO2, NEU1, NEURL2, NEURL3, NFASC, NFATC3, NFATC4, NFE2L2, NFIX, NFKB2,
NFKBIA, NFKBIE, NFKBIL1, NFU1, NGB, NGDN, NGFR, NHEJ1, NHERF1, NHLRC1, NHSL1-AS1, NHSL3, NIBAN2, NICOL1, NIP7, NIPAL1, NIPAL3, NIPBL, NIPSNAP2, NIT1, NKD2, NKTR, NLE1, NLRP8, NLRX1,
NME1, NME1-NME2, NME2, NME3, NME4, NME9, NMNAT1, NMRAL1, NMT2, NMUR1, NOB1, NOC3L, NOG, NOL11, NOL3, NOL4L, NOL7, NOL9, NOM1, NOMO1, NOMO2, NOMO3, NOP10, NOP53, NOPCHAP1,
NOTUM, NOXA1, NPAS2, NPAS4, NPAT, NPBWR1, NPC1, NPDC1, NPFF, NPPA-AS1, NPPB, NPPC, NPR1, NPR2, NPR3, NPTX1, NPTXR, NPY1R, NQO2, NR1H3, NR2C1, NR2F1, NR2F2, NR4A1, NR6A1,
NRARP, NRBF2, NRF1, NRG2, NRN1L, NRTN, NRXN2, NSFL1C, NSG1, NSG2, NSMCE4A, NSUN4, NSUN5P1, NSUN5P2, NT5C, NT5C1A, NT5DC1, NT5DC2, NTAQ1, NTMT1, NTRK1, NTRK3, NUAK2, NUDT15, NUDT17,
NUDT19, NUDT3, NUDT8, NUP205, NUP43, NUS1, NUSAP1, NWD1, NXN, NXPH3, NYAP1, OAF, OAT, OC90, OCA2, OCRL, ODAD1, ODAD3, ODAD4, ODR4, OIP5, OLFML3, OMA1, OMP, OPN5,
OPTN, OR2A14, OR2A25, OR2A4, OR2A7, OR2C1, OR2C3, OR2L13, OR4F16, OR4F21, OR4F29, OR4F3, OR4K2, OR4N4, OR4N5, OR4S1, OR51B5, OR51M1, OR51S1, OR7E91P, ORAI1, ORC1, ORC2, ORC4, ORC6,
OS9, OSBPL3, OSBPL6, OSGEPL1, OSGIN1, OSTCP1, OTOP2, OTUD3, OTUD4, OVCA2, OXCT2, OXLD1, OXR1, OXT, OXTR, P2RX4, P2RY1, P2RY11, P2RY13, P3H1, P3H4, P4HA1, P4HTM, PABIR1, PABPC1L,
PABPC4, PACS1, PADI6, PAFAH2, PAGE4, PAGR1, PAIP1, PAIP2, PAK1, PAK6, PAK6-AS1, PALM3, PANK2, PAPPA, PAQR4, PARD6G, PARG, PARK7, PARL, PARM1, PARP1, PARP14, PARP3, PARP6, PATZ1,
PAX2, PAX9, PAXBP1, PAXIP1, PBLD, PBXIP1, PCBD2, PCBP2, PCCB, PCDH1, PCDH12, PCDHA1, PCDHA11, PCDHA2, PCDHA4, PCDHA5, PCDHA7, PCDHA8, PCDHA9, PCDHB11, PCDHB12, PCDHB13, PCDHB14, PCDHB15, PCDHB16,
PCDHB17P, PCDHB18P, PCDHB2, PCDHB3, PCDHB4, PCDHB5, PCDHB7, PCDHB8, PCDHB9, PCDHGA1, PCDHGA10, PCDHGA11, PCDHGA12, PCDHGA2, PCDHGA3, PCDHGA4, PCDHGA6, PCDHGA7, PCDHGA8, PCDHGA9, PCDHGB1, PCDHGB2, PCDHGB3, PCDHGB4, PCDHGB5,
PCDHGB6, PCDHGB7, PCGF1, PCIF1, PCNA, PCNP, PCNX1, PCOTH, PCP4, PCSK1N, PCSK7, PCTP, PCYT2, PDCD1, PDCD6IP, PDE11A, PDE4A, PDE5A, PDE8A, PDE9A, PDGFRA, PDGFRL, PDIA4, PDK2, PDLIM1,
PDLIM7, PDRG1, PDS5A, PDS5B, PDSS2, PDXK, PDZD9, PEAK1, PEAR1, PELI2, PENK, PER2, PES1, PEX1, PEX10, PEX26, PEX5, PEX7, PFDN2, PFDN4, PFKFB4, PFKP, PGAM1, PGBD2, PGCKA1,
PGLS, PGLYRP1, PGLYRP2, PGPEP1, PGRMC2, PHACTR3, PHAX, PHC1, PHF19, PHF7, PHKG1, PHLDA1, PHLDA2, PHLDB1, PHLPP1, PHTF2, PI4K2B, PI4KA, PIERCE1, PIEZO1, PIGC, PIGH, PIGL, PIGO, PIGV,
PIGW, PIGZ, PIK3AP1, PIK3CA, PIK3R2, PILRA, PIM1, PIM2, PIN1, PINK1, PINX1, PIP4P2, PIP5K1B, PIP5K1C, PIR, PITPNA, PITPNC1, PITPNM1, PKD1P1, PKHD1, PKIG, PKN1, PKN2, PKN3, PKNOX2,
PKP4, PLA2G10, PLA2G4D, PLAGL1, PLAUR, PLCB1, PLCB3, PLCD3, PLCL1, PLEC, PLEKHA2, PLEKHA3, PLEKHA5, PLEKHA6, PLEKHA7, PLEKHF1, PLEKHG1, PLEKHG2, PLEKHG4, PLEKHJ1, PLK1, PLK2, PLK3, PLOD3, PLPP3,
PLPP6, PLRG1, PLSCR3, PLXDC1, PLXNA2, PLXNB3, PMPCB, PMS2, PMVK, PNISR, PNMT, PNPLA4, PNPLA7, PNRC2, POC1B, POC1B-GALNT4, POFUT3, POGLUT2, POLDIP3, POLG2, POLI, POLM, POLQ, POLR1F, POLR1G,
POLR2A, POLR2C, POLR2D, POLR2H, POLR2I, POLR2J, POLR2J2, POLR2J3, POLR2J4, POLR3A, POLR3B, POLR3C, POLR3E, POLR3G, POLR3H, POM121, POMK, PON3, POP7, POU2F1, POU2F2, POU2F3, POU4F1, POU6F1, PPA2,
PPARD, PPARGC1B, PPDPF, PPFIBP2, PPIA, PPIB, PPIF, PPIL4, PPIL6, PPIP5K1, PPL, PPM1D, PPM1F, PPM1G, PPM1H, PPM1J, PPOX, PPP1CA, PPP1CB, PPP1R14A, PPP1R16B, PPP1R26, PPP1R3B, PPP1R3E, PPP1R9B,
PPP2CB, PPP2R2A, PPP3R1, PPP4R2, PPP5C, PPP6C, PPP6R2, PPRC1, PPY, PPY2P, PRAC2, PRAME, PRCD, PRDM1, PRDM4, PRDM7, PRDX1, PRDX5, PREB, PRELID1, PRELID2, PREP, PRICKLE3, PRICKLE4, PRIM2,
PRIMPOL, PRKAA1, PRKAB1, PRKAB2, PRKAG1, PRKCB, PRKCE, PRKCG, PRKCSH, PRLHR, PRMT1, PRMT2IP, PRMT3, PRMT5, PRND, PRNT, PROCA1, PROKR1, PRP4K, PRPF18, PRPF38A, PRPF4, PRPF40A, PRPF40B, PRPF6,
PRPH, PRR14, PRR23B, PRR5, PRRC2C, PRRT1, PRSS12, PRSS21, PRSS27, PRSS30P, PRSS33, PRSS35, PRSS38, PRSS41, PRSS48, PRSS50, PRSS56, PRUNE1, PSCA, PSEN2, PSENEN, PSG1, PSG10P, PSG11, PSG2,
PSG3, PSG4, PSG5, PSG6, PSG7, PSG8, PSG9, PSMB4, PSMB7, PSMC3IP, PSMC4, PSMC5, PSMD1, PSMD11, PSMD13, PSMD3, PSMD6, PSMD8, PSMD9, PSMF1, PSMG2, PSORS1C2, PSRC1, PSTK, PSTPIP2,
PTBP3, PTDSS2, PTEN, PTGDS, PTGER1, PTGES2, PTGR1, PTH2, PTH2R, PTHLH, PTK6, PTMA, PTMS, PTP4A2, PTPN18, PTPN6, PTPN9, PTPRA, PTPRCAP, PTPRD, PTPRE, PTPRF, PTPRM, PTPRS, PTPRU,
PTRHD1, PUM2, PUS7, PUS7L, PVRIG, PWWP2B, PXN, PXT1, PXYLP1, PYGB, PYGO2, PYM1, PYROXD1, QDPR, QPCTL, QRFP, QRICH1, QSER1, QTRT1, R3HCC1, R3HDM1, RAB11A, RAB11FIP3, RAB13, RAB14,
RAB1A, RAB24, RAB27A, RAB2B, RAB32, RAB33B, RAB3IP, RAB43, RAB5IF, RAB6A, RAB8A, RABAC1, RABGEF1, RABGGTA, RABL6, RAC3, RAD51D, RAD51L3-RFFL, RAD52, RAD54B, RADIL, RAI1, RALB, RALBP1, RALGAPA1,
RALGAPB, RALGDS, RAMP1, RAN, RANBP1, RAP2C, RAPGEF3, RARS1, RASA4CP, RASAL1, RASAL2, RASD1, RASGEF1A, RASGEF1C, RASGRP1, RASGRP2, RASIP1, RASL11A, RASSF5, RAVER2, RAX, RBBP5, RBBP6, RBCK1, RBFA,
RBIS, RBM10, RBM15, RBM15B, RBM17, RBM19, RBM22, RBM45, RBM46, RBM48, RBM4B, RBM8A, RBPJL, RCOR1, RCOR2, RCOR3, RCVRN, REDIC1, REEP4, REEP5, RELL2, RELN, RELT, REPS1, RESF1,
RET, RETREG3, REV1, REX1BD, REXO1, RFFL, RFK, RGCC, RGL2, RGMA, RGMB, RGPD5, RGPD6, RGPD8, RGS10, RGS3, RGS9, RHBDL1, RHCG, RHEBL1, RHOC, RHOF, RHOG, RHOQ, RHOT1,
RHOT2, RHOU, RHOV, RICTOR, RIF1, RIGI, RILP, RILPL1, RIMBP3, RIMBP3B, RIMBP3C, RIMS3, RIN1, RINT1, RIOK1, RIPOR3, RMC1, RMDN1, RMRP, RNASE7, RND2, RND3, RNF115, RNF123, RNF126,
RNF139, RNF141, RNF144A, RNF146, RNF150, RNF207, RNF214, RNF215, RNF216, RNF216P1, RNF224, RNF24, RNF39, RNF43, RNF7, RNU12, RNU4ATAC, RNU5D-1, RNU5E-1, ROBO2, ROBO3, ROM1, ROR2, RP9, RP9P,
RPGR, RPIA, RPL10, RPL10A, RPL11, RPL13AP3, RPL18A, RPL23A, RPL26, RPL26L1, RPL27, RPL32, RPL32P3, RPL36, RPL36A, RPL36A-HNRNPH2, RPL36AL, RPL38, RPL39, RPL39L, RPL41, RPL5, RPLP0, RPN2, RPP14,
RPP25, RPP25L, RPP40, RPRM, RPRML, RPS10, RPS10-NUDT3, RPS14, RPS15, RPS17, RPS19, RPS19BP1, RPS20, RPS26, RPS28, RPS29, RPS3A, RPS4X, RPS6KA1, RPSA, RRAD, RRAGA, RRAGB, RRBP1, RREB1,
RRH, RRP1, RRP8, RRP9, RRS1, RSAD1, RSF1, RSKR, RSL24D1, RSPH3, RSPH6A, RTCB, RTKN, RTL10, RTL8A, RTL9, RTN4, RTN4R, RTN4RL1, RTN4RL2, RTP3, RUBCN, RUFY2, RUFY4, RUMY2,
RUMY4, RUNDC1, RUSC1-AS1, RUSC2, RUVBL2, RWDD3, RXFP3, RXRA, RYBP, S100A1, S100A14, SAA3P, SAAL1, SACK1D, SACK1H, SAE1, SAGE1, SAMD1, SAMD10, SAMD4A, SAMD4B, SAMD5, SARAF, SARS2, SAT1,
SATB2, SATL1, SAXO4, SAXO5, SBDS, SBDSP1, SBF1, SBK2, SCAF11, SCAF8, SCAI, SCAND1, SCAP, SCARA5, SCARF2, SCARNA16, SCARNA2, SCGB1C1, SCGB2A1, SCML2, SCN3B, SCN5A, SCN8A, SCNN1G, SCO1,
SCO2, SCRIB, SCRN2, SDC1, SDC2, SDF2, SDF2L1, SDF4, SDHA, SDHAP1, SDHAP3, SDHC, SDK1, SEC13, SEC14L1, SEC22C, SEC24B, SEC24B-AS1, SEC31B, SEC61A2, SEC62, SECISBP2, SECISBP2L, SELENOM, SELENOT,
SELENOV, SELL, SEMA3G, SEMA4C, SEMA5A, SEMA5B, SEMA6A, SEMA6B, SENP3, SENP3-EIF4A1, SEPHS2, SEPT5-GP1BB, SEPTIN14P20, SEPTIN7, SEPTIN7P2, SEPTIN7P9, SERF2, SERHL2, SERINC4, SERPINE1, SERTAD1, SERTAD3, SESN1, SETBP1, SETD2,
SETDB2, SEZ6L2, SF3A2, SF3A3, SFMBT1, SFN, SFR1, SFRP4, SFT2D3, SFTPA2, SFXN2, SGF29, SGMS1, SGPL1, SGPP1, SGSM2, SGTA, SH2B1, SH2B3, SH2D3A, SH2D4B, SH2D5, SH3BGRL3, SH3BP5L, SH3GL1,
SH3GL3, SH3GLB1, SH3GLB2, SH3PXD2B, SH3RF3, SHB, SHBG, SHROOM1, SIAH2, SIGLECL1, SIK1, SIK2, SIK3, SIPA1, SIRT3, SIRT4, SIRT5, SIVA1, SIX5, SKIC3, SKIL, SLC11A2, SLC12A5, SLC12A9, SLC13A5,
SLC14A1, SLC14A2, SLC16A1, SLC16A14, SLC17A5, SLC18A1, SLC18B1, SLC19A2, SLC1A4, SLC20A1, SLC22A11, SLC22A23, SLC22A8, SLC23A3, SLC25A1, SLC25A10, SLC25A19, SLC25A22, SLC25A23, SLC25A37, SLC25A38, SLC25A44, SLC25A45, SLC25A48, SLC25A5,
SLC25A5-AS1, SLC25A51, SLC26A2, SLC26A5, SLC26A6, SLC27A2, SLC27A4, SLC29A3, SLC2A13, SLC2A4, SLC30A1, SLC30A3, SLC30A4, SLC30A5, SLC31A2, SLC32A1, SLC33A2, SLC34A1, SLC35B1, SLC35B2, SLC35E2A, SLC35E2B, SLC35E4, SLC35F1, SLC35F3,
SLC35G2, SLC36A1, SLC37A4, SLC38A5, SLC39A1, SLC39A13, SLC39A14, SLC39A8, SLC43A2, SLC46A3, SLC48A1, SLC4A1, SLC4A2, SLC4A8, SLC4A9, SLC52A3, SLC5A10, SLC5A5, SLC60A2, SLC61A1, SLC6A17, SLC6A6, SLC6A8, SLC6A9, SLC7A6,
SLC7A7, SLC9A1, SLC9A4, SLC9A7, SLC9A8, SLC9C1, SLCO3A1, SLFN12L, SLFNL1, SLIRP, SLIRP-OT1, SLIT3, SLX1A, SLX1A-SULT1A3, SLX1B, SLX1B-SULT1A4, SMA4, SMAD2, SMAGP, SMARCC2, SMARCD1, SMCO4, SMCP, SMG7-AS1, SMIM12,
SMIM13, SMIM29, SMIM3, SMIM45, SMIM5, SMIM8, SMNDC1, SMOC1, SMPD2, SMPD4, SMPDL3A, SMTN, SMTNL2, SMYD5, SNAI1, SNAI2, SNAI3, SNAP29, SNAPC4, SNAPC5, SNAR-A1, SNAR-A10, SNAR-A11, SNAR-A12, SNAR-A13,
SNAR-A14, SNAR-A2, SNAR-A3, SNAR-A4, SNAR-A5, SNAR-A6, SNAR-A7, SNAR-A8, SNAR-A9, SNAR-B1, SNAR-B2, SNAR-C1, SNAR-C2, SNAR-C3, SNAR-C4, SNAR-C5, SNAR-D, SNAR-F, SNAR-G1, SNAR-G2, SNAR-H, SNAR-I, SNHG11, SNHG20, SNHG7,
SNORA13, SNORA14A, SNORA17A, SNORA17B, SNORA24, SNORA6, SNORA70, SNORA71D, SNORA71E, SNORA7A, SNORA84, SNORD115-22, SNORD124, SNORD126, SNORD139, SNORD15A, SNORD1C, SNORD32A, SNORD33, SNORD34, SNORD35A, SNORD36A, SNORD36C, SNORD42B, SNORD4A,
SNORD54, SNORD60, SNORD83A, SNRPC, SNRPD1, SNRPD2, SNRPE, SNUPN, SNW1, SNX10, SNX15, SNX17, SNX18, SNX19, SNX22, SNX3, SNX33, SOAT1, SOCS1, SOCS2, SOCS3, SOD2, SOFU1, SORL1, SORT1,
SOS1, SOST, SOX10, SOX13, SOX18, SP1, SP2, SP9, SPACDR, SPAG1, SPAG4, SPAG8, SPART-AS1, SPAST, SPATA20, SPATA24, SPATA2L, SPATA31C1, SPATC1L, SPC24, SPDL1, SPDYE2, SPDYE2B, SPDYE6, SPECC1,
SPEF1, SPEG, SPG11, SPG7, SPHK1, SPIDR, SPIN1, SPINK2, SPMIP4, SPNS1, SPO11, SPOCD1, SPOCK1, SPP1, SPR, SPRY4, SPRYD7, SPSB2, SPTB, SPTBN5, SRBD1, SRCIN1, SRD5A3, SRF, SRGAP1,
SRGAP2B, SRP9, SRPK3, SRPRB, SRPX, SRRM3, SRRM4, SRSF3, SRSF4, SRSF8, SRSF9, SRXN1, SSBP1, SSBP4, SSH2, SSNA1, SSTR5, ST3GAL5, ST6GAL1, ST6GALNAC4, ST8SIA1, STAB2, STAG1, STAG2, STAM2,
STAMBP, STARD10, STARD13, STARD7, STAT6, STAU2, STEAP1, STEAP1B, STEAP2, STIM1, STIM2, STIP1, STK10, STK17A, STK26, STK32B, STK4, STMP1, STOML1, STPG1, STRA13, STRA8, STRADB, STUB1, STUM,
STX10, STX16, STX16-NPEPL1, STX2, STX3, STX8, STXBP3, STXBP4, STYK1, SUDS3, SUFU, SUGCT, SUGT1, SULF2, SULT1A2, SUN1, SUN5, SUOX, SUPT3H, SUPT6H, SURF1, SURF2, SUSD2, SVIL, SVIP,
SYCE3, SYCP2, SYCP2L, SYK, SYMPK, SYNJ2, SYNM, SYNPO2, SYNRG, SYS1, SYS1-DBNDD2, SYT12, SYT17, SYT8, TACR1, TADA1, TAF10, TAF12, TAF15, TAF1B, TAF1C, TAF3, TAF6L, TAF7, TAFA2,
TAFA3, TAGLN, TAMM41, TANGO6, TARS3, TAS1R1, TASOR2, TATDN1, TBC1D14, TBC1D21, TBC1D24, TBC1D25, TBC1D3B, TBC1D3C, TBC1D3F, TBC1D3H, TBC1D4, TBC1D8, TBC1D9B, TBCB, TBCE, TBL2, TBPL1, TBX1, TBX10,
TBX18, TBX21, TBX6, TCAF1, TCAF2, TCAM1P, TCEA2, TCEAL1, TCEANC2, TCERG1, TCF12, TCF7L1, TCHP, TCL1A, TCN2, TCP11, TCTN3, TDP1, TDP2, TDRD3, TDRD7, TEAD2, TEC, TECTA, TEDC1,
TEDDM1, TEF, TEKT4, TEKT4P2, TELO2, TENT5A, TERC, TESC, TESK1, TEX11, TEX22, TEX261, TEX264, TEX55, TFAM, TFAP2A, TFAP2C, TFAP4, TFE3, TFEB, TFF1, TGFA, TGFB1, TGFB3, TGM2,
THADA, THAP11, THAP12, THBD, THBS1, THBS3, THEM4, THEM6, THOC2, THOC5, THRAP3, THRB, THUMPD1, TICAM2, TIGD2, TIGD3, TIGD5, TIGD6, TIMCC, TIMM22, TIMM23, TIMM44, TIMM50, TIMP2, TINF2,
TIPARP, TIPARP-AS1, TIPE2, TIPRL, TK1, TK2, TLCD1, TLCD3B, TLCD4-RWDD3, TLE3, TLE5, TLL2, TLR1, TLR10, TLR5, TLR6, TM2D3, TM7SF2, TM7SF3, TMBIM1, TMBIM4, TMBIM6, TMC4, TMC7, TMCC2,
TMCO1, TMCO6, TMED3, TMEFF1, TMEM106C, TMEM114, TMEM116, TMEM120A, TMEM121, TMEM121B, TMEM127, TMEM131L, TMEM134, TMEM141, TMEM145, TMEM150A, TMEM158, TMEM161A, TMEM167B, TMEM170A, TMEM179B, TMEM18, TMEM184A, TMEM185B, TMEM191A,
TMEM191B, TMEM191C, TMEM192, TMEM200B, TMEM201, TMEM208, TMEM221, TMEM230, TMEM238, TMEM239, TMEM260, TMEM266, TMEM267, TMEM272, TMEM31, TMEM39B, TMEM41A, TMEM44, TMEM50A, TMEM50B, TMEM51, TMEM51-AS1, TMEM59, TMEM60, TMEM63A,
TMEM64, TMEM65, TMEM74B, TMEM80, TMEM82, TMEM92, TMEM95, TMOD1, TMOD4, TMPO, TMPRSS9, TMSB15A, TMT1B, TMTC2, TMTC4, TNFAIP3, TNFAIP8L2-SCNM1, TNFRSF10B, TNFRSF10C, TNFRSF10D, TNFRSF12A, TNFRSF13C, TNFRSF14, TNFRSF18, TNFRSF21,
TNFRSF9, TNFSF13B, TNIK, TNIP2, TNNI2, TNNT2, TNNT3, TNR, TNS2, TOMM20L, TOMM22, TOMM40L, TOMM6, TONSL, TOR1AIP1, TOR2A, TOR4A, TOX4, TP53, TP53BP1, TP53BP2, TP53I11, TP53I13, TP53I3, TP53TG3,
TP53TG3B, TP53TG3C, TPD52L1, TPD52L2, TPGS1, TPGS2, TPH2, TPM4, TPMT, TPPP3, TPR, TPST1, TPT1, TPTE2P1, TPTE2P6, TPX2, TRA2B, TRABD2A, TRADD, TRAF4, TRAF6, TRAK2, TRAM1, TRAM2, TRAPPC10,
TRAPPC14, TRAPPC2L, TRAPPC3, TRAPPC5, TRAPPC6A, TRAPPC8, TREH, TREML4, TREX1, TRIB1, TRIB2, TRIB3, TRIM13, TRIM14, TRIM16, TRIM4, TRIM41, TRIM45, TRIM46, TRIM47, TRIM5, TRIM58, TRIM65, TRIM7, TRIM8,
TRIO, TRIOBP, TRIP10, TRIR, TRMO, TRMT112, TRMT2A, TRPC2, TRPC3, TRPC4, TRPC4AP, TRPV2, TRRAP, TSC22D2, TSC22D3, TSC22D4, TSEN2, TSEN34, TSEN54, TSFM, TSHR, TSKS, TSLIG3C, TSPAN12, TSPAN15,
TSPAN17, TSPOAP1, TSPYL6, TSR1, TSSC4, TTC13, TTC19, TTC21B, TTC22, TTC31, TTC33, TTC5, TTC9B, TTLL1, TTLL11, TTLL12, TTLL4, TTPAL, TTYH2, TUBA1B, TUBB2A, TUBB2B, TUBB4B, TUBBP5, TUBG1,
TUBGCP2, TUBGCP4, TUBGCP6, TUFM, TUT4, TWF1, TWF2, TWSG1, TXNDC9, TXNRD1, TXNRD2, TYRO3, TYSND1, TYW1, TYW1B, TYW2, TYW3, TYW5, U2AF1, U2AF1L4, U2AF2, UBA6, UBAC2, UBAC2-AS1, UBALD1,
UBC, UBE2A, UBE2E3, UBE2G1, UBE2G2, UBE2L6, UBE2Q1, UBE2Q2P1, UBE2T, UBE3D, UBE4B, UBFD1, UBQLN4, UBR2, UBR7, UBTF, UBXN1, UBXN10, UBXN4, UCHL3, UCKL1, UGT1A5, UIMC1, ULBP3, ULK3,
ULK4P1, ULK4P2, ULK4P3, UMODL1-AS1, UNC13D, UNC45A, UNC5B, UNC5CL, UNK, UNKL, UPF1, UPK2, UPK3A, UQCC2, UQCC4, UQCC5, UQCR11, UQCRB, UQCRC1, UQCRH, UQCRQ, USB1, USF2, USH1G, USO1,
USP14, USP15, USP17L2, USP2, USP21, USP22, USP27X, USP3, USP4, USP42, USP47, USP48, USP53, UST, UTP23, UTP25, UTP3, UTP6, UVSSA, VAMP4, VANGL1, VASP, VAV1, VAV2, VBP1,
VCF2, VCP, VEGFA, VEGFD, VEZT, VIP, VIPAS39, VKORC1, VMA22, VMO1, VN1R2, VNN1, VPS13C, VPS13D, VPS18, VPS25, VPS26A, VPS33A, VPS35, VPS35L, VPS36, VPS37D, VPS4A, VPS8, VSIG10L,
VSIR, VSTM2B, VSTM2L, VTA1, VTRNA1-1, VTRNA1-2, VWDE, WAPL, WARS1, WARS2, WASF1, WASH2P, WASH3P, WASHC2C, WBP2, WDR18, WDR19, WDR25, WDR3, WDR38, WDR41, WDR6, WDR70, WDR73, WDR74,
WDR86, WDR89, WFDC10A, WFDC2, WFDC3, WFDC9, WHRN, WNK1, WNT1, WNT10B, WNT11, WNT2B, WNT7A, WNT7B, WNT9A, WRAP73, WRNIP1, WSCD1, WSCD2, WT1, WT1-AS, WWOX, XCR1, XKR8, XKR9,
XPR1, XRCC5, XTBD1, XXYLT1, XYLB, YAF2, YARS2, YBEY, YDJC, YIPF6, YJU2, YKT6, YLPM1, YME1L1, YOD1, YPEL2, YTHDC2, YTHDF1, YTHDF2, YWHAG, YY1, ZAR1L, ZBBX, ZBTB11, ZBTB17,
ZBTB21, ZBTB33, ZBTB34, ZBTB39, ZBTB4, ZBTB42, ZBTB45, ZBTB48, ZBTB7B, ZC3H10, ZC3H12C, ZC3H7B, ZC3HAV1, ZC4H2, ZCCHC18, ZCCHC3, ZCCHC4, ZCCHC9, ZCWPW1, ZDHHC1, ZDHHC13, ZDHHC18, ZDHHC22, ZDHHC4, ZDHHC8BP,
ZEB2, ZEB2-AS1, ZFAND4, ZFP14, ZFP36L1, ZFP36L2, ZFP42, ZFP62, ZFP64, ZFP91, ZFP91-CNTF, ZFTA, ZFTRAF1, ZFX, ZFYVE9, ZGPAT, ZGRF1, ZMIZ1, ZMYM2, ZMYND10, ZNF112, ZNF140, ZNF142, ZNF180, ZNF185,
ZNF20, ZNF204P, ZNF212, ZNF219, ZNF236, ZNF25, ZNF250, ZNF251, ZNF266, ZNF268, ZNF274, ZNF280A, ZNF280B, ZNF280C, ZNF282, ZNF3, ZNF319, ZNF34, ZNF341, ZNF343, ZNF346, ZNF354A, ZNF383, ZNF385A, ZNF385D,
ZNF398, ZNF417, ZNF425, ZNF436, ZNF436-AS1, ZNF438, ZNF439, ZNF440, ZNF442, ZNF449, ZNF487, ZNF491, ZNF502, ZNF503, ZNF503-AS1, ZNF503-AS2, ZNF511, ZNF518A, ZNF544, ZNF551, ZNF554, ZNF555, ZNF576, ZNF580, ZNF582,
ZNF584, ZNF592, ZNF593, ZNF594, ZNF600, ZNF607, ZNF611, ZNF616, ZNF618, ZNF620, ZNF627, ZNF638, ZNF639, ZNF664, ZNF664-RFLNA, ZNF674, ZNF684, ZNF69, ZNF691, ZNF692, ZNF696, ZNF697, ZNF7, ZNF70, ZNF700,
ZNF701, ZNF702P, ZNF706, ZNF740, ZNF746, ZNF747, ZNF763, ZNF765, ZNF767P, ZNF772, ZNF775, ZNF777, ZNF778, ZNF783, ZNF786, ZNF788P, ZNF799, ZNF808, ZNF821, ZNF833P, ZNF843, ZNHIT1, ZNHIT2, ZNHIT6, ZNRD2,
ZNRF1, ZNRF2, ZPBP, ZRANB2, ZRANB3, ZSCAN10, ZSCAN12, ZSCAN2, ZSCAN20, ZSCAN25, ZSCAN29, ZSCAN5B, ZSWIM7, ZW10, ZXDC, ZYG11A, ZYX, ZZZ3
